HYPERICIN
Homo sapiens, Harmonizome dataset DGIdb Drug Targets 2026

A carbopolycyclic compound that has formula C30H16O8. (Chemical Entities of Biological Interest Ontology, CHEBI_5835)

Link: https://dgidb.org/results?searchType=drug&searchTerms=HYPERICIN
Set type: drug
Association: protein-drug associations by data aggregation and curation
Measurement: association by data aggregation

Genes (13):
- CYP1A1 (cytochrome P450 family 1 subfamily A member 1)
- ALOX15B (arachidonate 15-lipoxygenase type B)
- CYP2D6 (cytochrome P450 family 2 subfamily D member 6 (gene/pseudogene))
- BLM (BLM RecQ like helicase)
- THRB (thyroid hormone receptor beta)
- NFE2L2 (NFE2 like bZIP transcription factor 2)
- KAT2A (lysine acetyltransferase 2A)
- RECQL (RecQ like helicase)
- APEX1 (apurinic/apyrimidinic endodeoxyribonuclease 1)
- HPGD (15-hydroxyprostaglandin dehydrogenase)
- POLK (DNA polymerase kappa)
- MAPT (microtubule associated protein tau)
- EHMT2 (euchromatic histone lysine methyltransferase 2)
